# histone H3K4 trimethyltransferase activity

Organism: Mus musculus
Source: Gene Ontology annotations
Aspect: molecular function
Evidence codes: EXP inferred from experiment; IEA electronic annotation; ISO sequence orthology

Catalysis of the reaction: L-lysyl4-[histone H3] + 3 S-adenosyl-L-methionine = 2 H+ + N6,N6-trimethyl-L-lysyl4-[histone H3] + 3 S-adenosyl-L-homocysteine. This reaction is the successive addition of three methyl groups to the unmethylated lysine residue at position 4 of histone H3, producing histone H3K4me3.

Genes annotated directly (5):
- Kmt2a (lysine (K)-specific methyltransferase 2A): enables, IEA; ISO
- Prdm9 (PR domain containing 9): enables, EXP PMID:16292313; EXP PMID:24095733; EXP PMID:24785241; EXP PMID:27362481; 2 more
- Smyd1 (SET and MYND domain containing 1): enables, IEA
- Smyd2 (SET and MYND domain containing 2): enables, IEA
- Smyd3 (SET and MYND domain containing 3): enables, IEA

Identifier: GO:0140999
Synonyms: histone H3K4 trimethylase activity; histone lysine N-trimethyltransferase activity (H3-K4 specific)
Parent terms: is a histone H3K4 methyltransferase activity
